microRNA set: ABCF1
Species: Homo sapiens
Database: miEAA, miRTarBase mature

microRNAs (80):
hsa-let-7b-5p, hsa-miR-1178-3p, hsa-miR-1193, hsa-miR-122-5p, hsa-miR-1267, hsa-miR-1277-5p, hsa-miR-143-5p, hsa-miR-16-5p, hsa-miR-1827, hsa-miR-183-5p, hsa-miR-190a-3p, hsa-miR-1910-3p, hsa-miR-205-5p, hsa-miR-216b-3p, hsa-miR-23b-3p, hsa-miR-2467-3p, hsa-miR-26b-5p, hsa-miR-302f, hsa-miR-3135b, hsa-miR-3155a, hsa-miR-3155b, hsa-miR-3612, hsa-miR-3652, hsa-miR-367-5p, hsa-miR-3689d,
hsa-miR-369-3p, hsa-miR-370-5p, hsa-miR-374a-5p, hsa-miR-374b-5p, hsa-miR-377-5p, hsa-miR-3929, hsa-miR-3934-3p, hsa-miR-3974, hsa-miR-410-3p, hsa-miR-4257, hsa-miR-4430, hsa-miR-4478, hsa-miR-4517, hsa-miR-4524a-3p, hsa-miR-455-3p, hsa-miR-4649-3p, hsa-miR-4695-5p, hsa-miR-4761-5p, hsa-miR-4797-5p, hsa-miR-484, hsa-miR-485-5p, hsa-miR-5007-5p, hsa-miR-5011-5p, hsa-miR-504-3p, hsa-miR-5580-3p,
hsa-miR-5583-3p, hsa-miR-5692b, hsa-miR-5692c, hsa-miR-5693, hsa-miR-5698, hsa-miR-6086, hsa-miR-6134, hsa-miR-615-3p, hsa-miR-6499-3p, hsa-miR-650, hsa-miR-6511a-5p, hsa-miR-6516-3p, hsa-miR-6516-5p, hsa-miR-665, hsa-miR-6722-5p, hsa-miR-6746-5p, hsa-miR-6771-5p, hsa-miR-6807-5p, hsa-miR-6808-5p, hsa-miR-6812-3p, hsa-miR-6840-3p, hsa-miR-6851-5p, hsa-miR-6880-5p, hsa-miR-6884-5p, hsa-miR-6893-5p,
hsa-miR-7160-5p, hsa-miR-7847-3p, hsa-miR-873-5p, hsa-miR-940, hsa-miR-98-5p
